GO term: positive regulation of lymphocyte differentiation
Species: Sus scrofa
Database: Gene Ontology annotations
Description: Any process that activates or increases the frequency, rate or extent of lymphocyte differentiation.
Identifier: GO:0045621
Synonyms: up regulation of lymphocyte differentiation; up-regulation of lymphocyte differentiation; upregulation of lymphocyte differentiation
Parent terms: is a regulation of lymphocyte differentiation; is a positive regulation of lymphocyte activation; is a positive regulation of leukocyte differentiation
Regulates: positively regulates lymphocyte differentiation
Child terms with annotated genes: positive regulation of natural killer cell differentiation (4); positive regulation of B cell differentiation (11); positive regulation of T cell differentiation (42)
Aspect: biological process
Evidence codes: IEA electronic annotation

Genes annotated directly (1):
- PRKDC (protein kinase, DNA-activated, catalytic subunit): involved in, IEA

Further genes annotated to more specific terms (53):
CBFB, RHOH, DUSP10, VNN1, ZBTB7B, ZBTB16, AMBRA1, SOX12, KAT5, BRD2, XBP1, MMP14, STAT5A, TNFSF9, ZBTB1, ANXA1, INPP5D, GATA3, EP300, SART1, FOXO3, FOXP3, RASGRP1, IL23A, ATP11C,
RARA, PCK1, GLI3, STAT5B, DDRGK1, RAG1, PCID2, TGFB1, AXL, KLHL25, RHOA, IL4, SYK, IL18, MALT1, ZMIZ1, MDK, SHH, SPI1, NKAP, IHH, RUNX3, IL4I1, SOX4, GAS6,
NFKBIZ, AP3B1, CD27
